Gene group: Metallothioneins (MTN)
Species: Drosophila melanogaster
Database: FlyBase gene groups
Identifier: FBgg0000197

Members (6):
MtnA, MtnB, MtnC, MtnD, MtnE, MtnF
